# DMPK (DM1 protein kinase)

Organism: Homo sapiens
Source: KEA3, BioGRID 2021 library
Content: binding partners from BioGRID

Interacting proteins (26):
- ANXA7 (annexin A7)
- ATN1 (atrophin 1)
- ATXN1 (ataxin 1)
- BCKDK (branched chain keto acid dehydrogenase kinase)
- CAMK2A (calcium/calmodulin dependent protein kinase II alpha)
- CHD1 (chromodomain helicase DNA binding protein 1)
- CSF3R (colony stimulating factor 3 receptor)
- DDR2 (discoidin domain receptor tyrosine kinase 2)
- GEMIN4 (gem nuclear organelle associated protein 4)
- HNRNPH1 (heterogeneous nuclear ribonucleoprotein H1)
- HOXA2 (homeobox A2)
- HSP90AA1 (heat shock protein 90 alpha family class A member 1)
- HSPB2 (heat shock protein family B (small) member 2)
- KSR1 (kinase suppressor of ras 1)
- LGR4 (leucine rich repeat containing G protein-coupled receptor 4)
- MAP2K7 (mitogen-activated protein kinase kinase 7)
- NPEPPS (aminopeptidase puromycin sensitive)
- PIN1 (peptidylprolyl cis/trans isomerase, NIMA-interacting 1)
- PLN (phospholamban)
- PTK6 (protein tyrosine kinase 6)
- RAC1 (Rac family small GTPase 1)
- RPS10 (ribosomal protein S10)
- SMN1 (survival of motor neuron 1, telomeric)
- TK1 (thymidine kinase 1)
- TST (thiosulfate sulfurtransferase)
- UBQLN4 (ubiquilin 4)
